intestinal cholesterol absorption (GO:0030299)
Homo sapiens, miEAA, GO Annotations indirect mature

microRNAs (347):
hsa-let-7a-3p, hsa-let-7a-5p, hsa-let-7b-3p, hsa-let-7b-5p, hsa-let-7f-1-3p, hsa-let-7f-2-3p, hsa-miR-106a-5p, hsa-miR-106b-5p, hsa-miR-10a-5p, hsa-miR-1185-1-3p, hsa-miR-1185-2-3p, hsa-miR-1207-5p, hsa-miR-1226-3p, hsa-miR-1228-3p, hsa-miR-1229-5p, hsa-miR-124-3p, hsa-miR-1247-3p, hsa-miR-1267, hsa-miR-1273h-5p, hsa-miR-1277-5p, hsa-miR-128-3p, hsa-miR-1283, hsa-miR-1284, hsa-miR-1292-3p, hsa-miR-1304-3p,
hsa-miR-1307-3p, hsa-miR-130a-3p, hsa-miR-130b-3p, hsa-miR-130b-5p, hsa-miR-132-3p, hsa-miR-140-5p, hsa-miR-1468-3p, hsa-miR-1470, hsa-miR-148a-3p, hsa-miR-148b-3p, hsa-miR-149-3p, hsa-miR-149-5p, hsa-miR-150-5p, hsa-miR-152-3p, hsa-miR-155-5p, hsa-miR-1587, hsa-miR-16-5p, hsa-miR-17-5p, hsa-miR-181a-5p, hsa-miR-181b-2-3p, hsa-miR-181b-3p, hsa-miR-181b-5p, hsa-miR-181c-5p, hsa-miR-181d-5p, hsa-miR-1827,
hsa-miR-186-3p, hsa-miR-186-5p, hsa-miR-187-5p, hsa-miR-190a-3p, hsa-miR-1910-3p, hsa-miR-197-5p, hsa-miR-1972, hsa-miR-1976, hsa-miR-199a-5p, hsa-miR-19a-3p, hsa-miR-19a-5p, hsa-miR-19b-1-5p, hsa-miR-19b-2-5p, hsa-miR-19b-3p, hsa-miR-203b-3p, hsa-miR-205-3p, hsa-miR-20a-5p, hsa-miR-20b-5p, hsa-miR-212-3p, hsa-miR-216a-3p, hsa-miR-223-5p, hsa-miR-2276-3p, hsa-miR-2277-3p, hsa-miR-2392, hsa-miR-2467-3p,
hsa-miR-26b-3p, hsa-miR-26b-5p, hsa-miR-27a-3p, hsa-miR-27b-3p, hsa-miR-299-5p, hsa-miR-29b-2-5p, hsa-miR-300, hsa-miR-301a-3p, hsa-miR-301b-3p, hsa-miR-302a-3p, hsa-miR-302b-3p, hsa-miR-302c-3p, hsa-miR-302d-3p, hsa-miR-302e, hsa-miR-3074-3p, hsa-miR-30a-5p, hsa-miR-30b-3p, hsa-miR-30b-5p, hsa-miR-30c-5p, hsa-miR-30d-5p, hsa-miR-30e-5p, hsa-miR-3116, hsa-miR-3120-3p, hsa-miR-3121-3p, hsa-miR-3123,
hsa-miR-3132, hsa-miR-3133, hsa-miR-3144-3p, hsa-miR-3152-5p, hsa-miR-3155a, hsa-miR-3155b, hsa-miR-3187-3p, hsa-miR-3190-5p, hsa-miR-3191-5p, hsa-miR-3192-5p, hsa-miR-3194-3p, hsa-miR-335-5p, hsa-miR-339-5p, hsa-miR-33a-5p, hsa-miR-3605-5p, hsa-miR-3609, hsa-miR-3612, hsa-miR-3613-3p, hsa-miR-3613-5p, hsa-miR-3617-5p, hsa-miR-3620-3p, hsa-miR-3620-5p, hsa-miR-365a-3p, hsa-miR-3664-5p, hsa-miR-3666,
hsa-miR-367-5p, hsa-miR-3681-3p, hsa-miR-3689a-3p, hsa-miR-3689b-3p, hsa-miR-3689c, hsa-miR-371b-5p, hsa-miR-372-3p, hsa-miR-373-3p, hsa-miR-373-5p, hsa-miR-377-3p, hsa-miR-377-5p, hsa-miR-381-3p, hsa-miR-384, hsa-miR-3913-3p, hsa-miR-3919, hsa-miR-3942-3p, hsa-miR-410-3p, hsa-miR-411-5p, hsa-miR-4251, hsa-miR-4257, hsa-miR-4259, hsa-miR-4262, hsa-miR-4279, hsa-miR-4284, hsa-miR-4286,
hsa-miR-4290, hsa-miR-4295, hsa-miR-4301, hsa-miR-4323, hsa-miR-4326, hsa-miR-4420, hsa-miR-4428, hsa-miR-4438, hsa-miR-4442, hsa-miR-448, hsa-miR-4492, hsa-miR-4495, hsa-miR-4498, hsa-miR-449b-3p, hsa-miR-450b-5p, hsa-miR-451b, hsa-miR-4529-5p, hsa-miR-4530, hsa-miR-4537, hsa-miR-4539, hsa-miR-454-3p, hsa-miR-455-3p, hsa-miR-455-5p, hsa-miR-4638-5p, hsa-miR-4656,
hsa-miR-4659a-5p, hsa-miR-4659b-5p, hsa-miR-4666a-3p, hsa-miR-4668-3p, hsa-miR-4671-3p, hsa-miR-4675, hsa-miR-4681, hsa-miR-4690-3p, hsa-miR-4691-3p, hsa-miR-4708-3p, hsa-miR-4709-5p, hsa-miR-4714-3p, hsa-miR-4715-5p, hsa-miR-4717-5p, hsa-miR-4722-3p, hsa-miR-4728-5p, hsa-miR-4731-5p, hsa-miR-4741, hsa-miR-4751, hsa-miR-4753-3p, hsa-miR-4763-3p, hsa-miR-4768-5p, hsa-miR-4775, hsa-miR-4776-3p, hsa-miR-4777-3p,
hsa-miR-4783-5p, hsa-miR-4786-5p, hsa-miR-4795-5p, hsa-miR-4796-3p, hsa-miR-4803, hsa-miR-484, hsa-miR-490-3p, hsa-miR-495-3p, hsa-miR-496, hsa-miR-498-5p, hsa-miR-499a-3p, hsa-miR-5001-3p, hsa-miR-5001-5p, hsa-miR-5011-5p, hsa-miR-506-5p, hsa-miR-5089-5p, hsa-miR-5094, hsa-miR-511-3p, hsa-miR-512-3p, hsa-miR-518a-5p, hsa-miR-519a-3p, hsa-miR-519b-3p, hsa-miR-519c-3p, hsa-miR-519d-3p, hsa-miR-520a-3p,
hsa-miR-520b-3p, hsa-miR-520c-3p, hsa-miR-520d-3p, hsa-miR-520d-5p, hsa-miR-520e-3p, hsa-miR-520g-3p, hsa-miR-520h, hsa-miR-524-5p, hsa-miR-526b-3p, hsa-miR-527, hsa-miR-539-5p, hsa-miR-548ac, hsa-miR-548ah-5p, hsa-miR-548aj-5p, hsa-miR-548aw, hsa-miR-548az-5p, hsa-miR-548b-3p, hsa-miR-548bb-3p, hsa-miR-548c-3p, hsa-miR-548d-3p, hsa-miR-548f-5p, hsa-miR-548g-5p, hsa-miR-548h-3p, hsa-miR-548t-5p, hsa-miR-548x-5p,
hsa-miR-548z, hsa-miR-5571-3p, hsa-miR-5589-5p, hsa-miR-5590-5p, hsa-miR-5685, hsa-miR-5688, hsa-miR-5691, hsa-miR-5699-5p, hsa-miR-593-3p, hsa-miR-603, hsa-miR-605-5p, hsa-miR-6072, hsa-miR-6080, hsa-miR-6083, hsa-miR-6086, hsa-miR-616-5p, hsa-miR-618, hsa-miR-619-5p, hsa-miR-634, hsa-miR-641, hsa-miR-6499-3p, hsa-miR-650, hsa-miR-6504-3p, hsa-miR-6506-5p, hsa-miR-6511a-5p,
hsa-miR-6511b-5p, hsa-miR-6516-3p, hsa-miR-6516-5p, hsa-miR-653-3p, hsa-miR-661, hsa-miR-670-3p, hsa-miR-6716-5p, hsa-miR-6727-3p, hsa-miR-6741-3p, hsa-miR-6741-5p, hsa-miR-6742-3p, hsa-miR-6746-5p, hsa-miR-6747-3p, hsa-miR-6765-3p, hsa-miR-6768-3p, hsa-miR-6771-3p, hsa-miR-6771-5p, hsa-miR-6776-5p, hsa-miR-6778-3p, hsa-miR-6779-5p, hsa-miR-6780a-5p, hsa-miR-6782-5p, hsa-miR-6785-5p, hsa-miR-6791-3p, hsa-miR-6799-5p,
hsa-miR-6802-3p, hsa-miR-6805-3p, hsa-miR-6807-5p, hsa-miR-6808-5p, hsa-miR-6809-3p, hsa-miR-6811-5p, hsa-miR-6814-5p, hsa-miR-6818-3p, hsa-miR-6823-5p, hsa-miR-6829-3p, hsa-miR-6829-5p, hsa-miR-6833-3p, hsa-miR-6836-3p, hsa-miR-6845-3p, hsa-miR-6865-3p, hsa-miR-6866-5p, hsa-miR-6867-5p, hsa-miR-6872-3p, hsa-miR-6883-5p, hsa-miR-6890-3p, hsa-miR-6891-3p, hsa-miR-6893-5p, hsa-miR-6894-5p, hsa-miR-6895-3p, hsa-miR-7-1-3p,
hsa-miR-7-2-3p, hsa-miR-7106-5p, hsa-miR-7151-3p, hsa-miR-7154-3p, hsa-miR-744-5p, hsa-miR-762, hsa-miR-767-5p, hsa-miR-7704, hsa-miR-7851-3p, hsa-miR-7975, hsa-miR-802, hsa-miR-8053, hsa-miR-8064, hsa-miR-8485, hsa-miR-875-5p, hsa-miR-877-3p, hsa-miR-922, hsa-miR-92a-3p, hsa-miR-92b-3p, hsa-miR-93-5p, hsa-miR-940, hsa-miR-98-3p
